mRNA 5'-triphosphate monophosphatase activity
Xenopus tropicalis, Gene Ontology annotations

A 5'-end triphospho-[mRNA] + H2O = a 5'-end diphospho-[mRNA] + H+ + phosphate.

Identifier: GO:0140818
Synonyms: mRNA 5'-phosphatase activity
Parent terms: is a polynucleotide 5'-phosphatase activity; is a pyrophosphatase activity; is a catalytic activity, acting on RNA
Aspect: molecular function
Evidence codes: IEA electronic annotation

Genes annotated directly (1):
- rngtt (RNA guanylyltransferase and 5'-phosphatase): enables, IEA
